# Naphthalene derivative 1

Organism: Homo sapiens
Source: Probes & Drugs

Targets (10):
- KEAP1 (kelch like ECH associated protein 1): biochemical pActivity 5.57
- HTT (huntingtin): biochemical pActivity 5.25
- GAA (alpha glucosidase): biochemical pActivity 4.55
- RORC (RAR related orphan receptor C): biochemical pActivity 4.6
- FFP: biochemical pActivity 4.25
- NPSR1 (neuropeptide S receptor 1): biochemical pActivity 5.0
- NFE2L2 (NFE2 like bZIP transcription factor 2): biochemical pActivity 5.57
- POLB (DNA polymerase beta): biochemical pActivity 4.4
- FTL (ferritin light chain): biochemical pActivity 4.6
- MAPT (microtubule associated protein tau): biochemical pActivity 4.8
